# CCF-STTG1

Organism: Homo sapiens
Source: Harmonizome dataset COSMIC Cell Line Gene Mutation Profiles
Set type: cell line
Association: gene-cell line associations by mutation of gene in cell line
Measurement: gene mutation by data aggregation

Genes (293):
CAB39L, ABCC5, MYH3, RUFY2, GALNT17, ZFP37, FOCAD, PARN, HSD17B2, MYH7B, PRRC2B, SLC23A3, BAHCC1, UNC13C, LRFN3, ZNF613, TRIP12, THPO, CEP152, B3GALNT2, PRDM11, DNAJB11, TOX2, CER1, USF3,
POTEJ, TMEM130, AMMECR1L, MORN1, AFF1, DOCK11, COL19A1, ZNF804A, GJB3, WIPI1, EPN1, XRN1, TMEM41A, COL2A1, KRTAP5-5, ADAM18, STK10, ARCN1, CIRBP, MINAR1, HEATR4, CDH23, APBA2, USP51, KIAA1671,
ARID1A, PDE1B, PNPLA5, PHKA2, PI3, DNAAF5, SHPK, ACTR1B, IWS1, CNOT12, BRAF, STBD1, IRX6, PKP1, NR5A1, PCCA, PCDHGB2, KLF17, CSMD2, NIPBL, MCCC2, AKR1C2, PDGFRL, IYD, DCC,
PLCH2, DHX57, LRRC20, INPP5F, ZNF217, PGD, WDFY4, LAMA4, PTPRN, KIF20A, PLOD1, CD300LG, FBXO45, NMT1, TMEM25, ZNF177, FCGR1A, OIP5, SAMD10, BTBD8, CDADC1, ZNF77, FARSB, HTR4, TPMT,
CDKN1A, CATSPERD, CRB2, EML6, SMPD4, MTERF1, MYLK, RAB40B, PTEN, TTLL12, CENPT, CAPN9, ZNF592, GPR183, KLHL29, MAGEE2, MUC12, FES, SLC22A2, MTCL1, NECTIN2, KRTAP10-5, P4HA3, ABCA4, USP42,
CCDC144A, KHDC1L, FAM86C1P, ZSCAN16, THADA, PEX3, POMT1, HOXA10, LRRC8E, PCDHB2, WWOX, ST6GALNAC2, CCDC158, FANCA, H4C8, SLC38A12, TUBB8, DNAH7, ZNF556, WNT8A, RNF17, USP22, ALMS1, HERC2, TLN2,
BDH2, ATRX, RNF25, HECTD3, JAKMIP3, C1QTNF9, USP47, PCNX4, SEC31B, BRICD5, ARHGAP28, ZNF426, DECR2, PLEC, PACRG, FRMD6, COL24A1, ESPNL, LACTB, ADAMTS10, IFNA4, SEMA5B, TRIM64B, NANOG, DNAH5,
ZRANB3, ZNF788P, ISX, ATG7, UGT2B4, ARRDC5, FRG1BP, PIGB, ZNF93, GYS1, ADCY1, UNC80, HOXD10, IP6K3, ZNF638, H19, SLC7A9, PKHD1L1, WDR88, C6, EDEM2, MLN, SRRM1, SSH2, LAMA5,
CCDC69, MTSS1, PKP2, ZNF202, MAP3K3, MLPH, HS3ST2, LGALS9C, ALDH1A3, ZNF780B, MTHFD1, DIS3L2, CNTNAP2, ZKSCAN4, TNRC6C, STK11IP, SLC60A1, CRX, SNCAIP, FRAS1, CLEC10A, ESPN, KRT7, ZNF729, NEUROG1,
SMR3A, TBC1D24, PGM5, SPDL1, KIF4A, KRTAP10-6, HNRNPK, PRODH, CCDC85A, ARID1B, SAXO2, PRR21, SPTA1, PTPN11, HOMEZ, SLC35E3, LRRIQ1, KRTAP4-9, SPTB, LRFN4, MGAM, BCORL1, RIOX2, ITGA11, IL18R1,
KRTAP1-1, ADAM12, ITGB4, CCBE1, CEP170B, HLA-B, MAML1, CDK19, LDLR, SACK1F, KIF15, PGF, SLC15A4, FLT4, ZNF768, CFH, CXCR1, SH3RF1, FLG, ZNF609, PPIL2, CUL1, DST, TEX15, ADM,
HLA-DMA, COL18A1, TARBP1, PRAMEF2, ZNF398, SLC2A3, BRAT1, NDUFC1, GTPBP2, HGD, NRXN2, RP1L1, ITPR1, ACTR6, TTN, SCAF4, GARRE1, OR10G7
